GO term: lactose catabolic process
Species: Rattus norvegicus
Database: Gene Ontology annotations
Description: The chemical reactions and pathways resulting in the breakdown of lactose, the disaccharide galactopyranosyl-glucose.
Identifier: GO:0005990
Synonyms: lactose breakdown; lactose catabolism; lactose degradation
Parent terms: is a lactose metabolic process; is a disaccharide catabolic process
Aspect: biological process
Evidence codes: IBA biological aspect of ancestor; IDA direct assay; ISO sequence orthology

Genes annotated directly (1):
- Lct (lactase): involved in, IDA PMID:4752949; IBA; ISO
